# MutSbeta complex

Organism: Homo sapiens
Source: Gene Ontology annotations
Aspect: cellular component
Evidence codes: IDA direct assay; IPI physical interaction

A heterodimer involved in binding to and correcting insertion/deletion mutations. In human the complex consists of two subunits, MSH2 and MSH3.

Genes annotated directly (2):
- MSH2 (mutS homolog 2): part of, IPI PMID:22179786; IDA PMID:8942985
- MSH3 (mutS homolog 3): part of, IPI PMID:22179786; IDA PMID:8942985

Identifier: GO:0032302
Synonyms: MSH2/MSH3 complex
Parent terms: is a mismatch repair complex; is a nuclear protein-containing complex
